Organism: Mus musculus
Source: Gene Ontology annotations
Aspect: biological process
Evidence codes: IMP mutant phenotype

Genes annotated directly (1):
- Krtap21-1 (keratin associated protein 21-1): acts upstream of or within, IMP PMID:17151017

GO term: pigment accumulation in tissues
The aggregation of coloring matter in a particular location in a tissue, occurring in response to an external stimulus.
Identifier: GO:0043480
Synonyms: organismal pigment accumulation
Parent terms: is a multicellular organismal process; is a pigment accumulation
